HP_FEMALE_SEXUAL_DYSFUNCTION
Homo sapiens, MSigDB 2026.2.Hs, Human Phenotype Ontology

Female sexual dysfunction. A problem occurring during any phase of the female sexual response cycle that prevents the individual from experiencing satisfaction from the sexual activity [PMID:26953829]

Exact source: HP:0030014

Members (46):
ABCD1, AIP, CDH23, CHD7, COQ2, CTSH, DNAJC6, DUSP6, EMX2, FGF17, FGF8, FGFR1, FSHB, GNRH1, GNRHR, HCRT, HLA-DQB1, HLA-DRB1, HS6ST1, HTRA2, KISS1, KISS1R, LRRK2, MEN1, MOG,
NHLH2, NSMF, P2RY11, PARK7, PINK1, PODXL, PRKN, PROK2, PROKR2, RTN2, SNCA, SPRY4, SYNJ1, TAC3, TACR3, TNFSF4, UBAP1, UCHL1, VPS13C, WDR11, ZNF365
